Set: focal adhesion
Species: Homo sapiens
Database: Harmonizome dataset GO Cellular Component Annotations 2023
Description: Small region on the surface of a cell that anchors the cell to the extracellular matrix and that forms a point of termination of actin filaments. (Gene Ontology, GO_0005925)
Link: http://amigo.geneontology.org/amigo/term/GO:0005925
Set type: cellular component
Association: gene-cellular component associations from curated gene annotations
Measurement: association by literature curation

Genes (388):
ABCB4 ACTB ACTC1 ACTG1 ACTN1 ACTN2 ACTN3 ACTN4 ACTR2 ACTR3 ADAM10 ADAM17 ADAM9 ADD1 ADGRB1 ADGRE5 AFAP1 AHNAK AIF1L AKAP12 ALCAM ALKBH6 ALOX15B ANXA1 ANXA5
ANXA6 ARF1 ARF6 ARHGAP22 ARHGAP24 ARHGEF2 ARHGEF7 ARL14EP ARL2 ARMC5 ARPC1B ARPC2 ARPC3 ARPC5 ARPC5L ASAP3 ATP6V0A2 ATP6V0C AVIL B2M BCAR1 BCAR3 BSG CALR CAPN1
CAPN2 CAPN5 CASK CASS4 CAT CAV1 CAV2 CAV3 CD151 CD44 CD46 CD59 CD81 CD9 CD99 CD99L2 CDC42 CDC42EP1 CDH13 CDH2 CEL CFL1 CHP1 CLASP1 CLASP2
CLTC CNN1 CNN2 CNN3 CORO1B CORO1C CORO2B CPNE3 CSPG4 CSRP1 CSRP2 CTNNA1 CTNNB1 CTTN CXCR4 CYFIP1 DAB2 DAG1 DCAF6 DDR2 DNM2 DOCK7 DPP4 DST DYNLL1
EFNB2 EFS EGFR EHD3 ENAH ENG EPB41L2 EPHA2 EVL EZR FAM107A FAT1 FBLIM1 FBLN7 FERMT1 FERMT2 FES FGFR3 FHL1 FHL2 FHL3 FLNA FLNB FLNC FLOT1
FLOT2 FLRT1 FLRT2 FLT1 FOCAD FZD1 FZD2 G3BP1 GDI2 GFRAL GIT1 GIT2 GJA1 GNA12 GNA13 GNB2 GRB7 GSN HACD3 HCK HMGA1 HNRNPK HSP90B1 HSPA1A HSPA1B
HSPA5 HSPA8 HSPA9 HSPB1 HSPG2 HYOU1 ICAM1 IGF2R IL16 IL33R ILK IQGAP1 IRF2 ITGA1 ITGA11 ITGA2 ITGA3 ITGA4 ITGA5 ITGA6 ITGA8 ITGAV ITGB1 ITGB1BP1 ITGB2
ITGB3 ITGB4 ITGB5 ITGB6 ITGB7 ITGB8 ITGBL1 JAK1 JAK2 JUP KIF23 KLF11 KRAS L1CAM LAMTOR3 LASP1 LAYN LCP1 LIMA1 LIMD1 LIMS1 LIMS2 LMLN LMO7 LPP
LPXN LRP1 MAP2K1 MAP2K2 MAP4K4 MAPK1 MAPK3 MAPRE1 MAPRE2 MARCKS MCAM MDC1 MISP MME MMP14 MPRIP MPZL1 MRC2 MSN MYH9 NCKAP1 NCSTN NECTIN2 NEDD9 NELL1
NEXN NFASC NHERF2 NME2 NPM1 NUMB P4HB PABPC1 PACSIN2 PAK4 PALLD PARVA PARVB PARVG PCBP2 PDCD6IP PDGFRB PDIA3 PDLIM1 PDLIM7 PEAK1 PEAK3 PFN1 PGM5 PHLDB2
PI4KA PIP5K1A PIP5K1C PLAU PLAUR PLEC PPFIA1 PPFIBP1 PPIA PPIB PPP1CB PPP1CC PPP1R12A PRAG1 PRKAR2A PROCR PRSS8 PTK2 PTK2B PTK7 PTPRA PTPRC PVR PXN RAB10
RAB21 RAC1 RAC2 RALA RDX REXO2 RHOA RHOB RHOG RND3 RPL10A RPL12 RPL13A RPL17 RPL18 RPL19 RPL22 RPL27 RPL3 RPL30 RPL31 RPL37A RPL38 RPL4 RPL5
RPL6 RPL7 RPL7A RPL8 RPL9 RPLP0 RPLP1 RPLP2 RPS10 RPS11 RPS13 RPS14 RPS15 RPS16 RPS17 RPS18 RPS19 RPS2 RPS29 RPS3 RPS3A RPS4X RPS5 RPS7 RPS8
RPS9 RRAS RRAS2 RSU1 S100A7 SCARB2 SCARF2 SENP1 SHROOM4 SLC4A2 SLC6A4 SLC9A1 SLC9A5 SNAP23 SNTB1 SNTB2 SORBS1 SORBS3 SPRY4 SRC SRCIN1 SRP68 STX16 SVIL SYNE2
SYNPO2 TES TGFB1I1 TGM2 THSD1 THY1 TLE2 TLN1 TLN2 TM4SF20 TMEM98 TNC TNFSF13B TNS1 TNS2 TNS3 TNS4 TPM4 TRIOBP TRIP6 TRPV4 TSPAN4 TSPAN9 TWF1 UBOX5
USP33 VASP VCL VIM XIRP1 XIRP2 YES1 YWHAB YWHAE YWHAG YWHAQ YWHAZ ZYX
